Organism: Homo sapiens
Source: Harmonizome dataset Sanger Dependency Map Cancer Cell Line Proteomics
Set type: cell line
Association: gene-cell line associations by differential expression of genes across cell lines
Measurement: protein expression by mass spectrometry

Higher abundance (96):
- RRM2B (ribonucleotide reductase regulatory TP53 inducible subunit M2B)
- ANXA5 (annexin A5)
- FHL2 (four and a half LIM domains 2)
- WDFY1 (WD repeat and FYVE domain containing 1)
- FN3KRP (fructosamine 3 kinase related protein)
- RPP30 (ribonuclease P/MRP subunit p30)
- LOC105375686 (uncharacterized LOC105375686)
- CPA4 (carboxypeptidase A4)
- EHD1 (EH domain containing 1)
- PRKAR1A (protein kinase cAMP-dependent type I regulatory subunit alpha)
- COQ6 (coenzyme Q6, monooxygenase)
- HIF1AN (hypoxia inducible factor 1 subunit alpha inhibitor)
- YIPF1 (Yip1 domain family member 1)
- TRIM25 (tripartite motif containing 25)
- STOM (stomatin)
- DAB2 (DAB adaptor protein 2)
- SMC1B (structural maintenance of chromosomes 1B)
- EIF2S3 (eukaryotic translation initiation factor 2 subunit gamma)
- CAPN2 (calpain 2)
- ROCK2 (Rho associated coiled-coil containing protein kinase 2)
- MID1 (midline 1)
- IPO7 (importin 7)
- TRIO (trio Rho guanine nucleotide exchange factor)
- REXO2 (RNA exonuclease 2)
- JCAD (junctional cadherin 5 associated)
- HSP90AA4P (heat shock protein 90 alpha family class A member 4, pseudogene)
- YWHAQ (tyrosine 3-monooxygenase/tryptophan 5-monooxygenase activation protein theta)
- GNB1L (G protein subunit beta 1 like)
- GK (glycerol kinase)
- CORO1C (coronin 1C)
- HCCS (holocytochrome c synthase)
- MAN1B1 (mannosidase alpha class 1B member 1)
- CPNE1 (copine 1)
- TSLIG3A (tRNA splicing ligase complex subunit 3A)
- PAPSS2 (3'-phosphoadenosine 5'-phosphosulfate synthase 2)
- SH3KBP1 (SH3 domain containing kinase binding protein 1)
- BZW1 (basic leucine zipper and W2 domains 1)
- TOMM34 (translocase of outer mitochondrial membrane 34)
- PACSIN3 (protein kinase C and casein kinase substrate in neurons 3)
- CDH26 (cadherin 26)
- DDB1 (damage specific DNA binding protein 1)
- SMC5 (structural maintenance of chromosomes 5)
- CAPN1 (calpain 1)
- ILK (integrin linked kinase)
- TUBB6 (tubulin beta 6 class V)
- PARVB (parvin beta)
- OGFOD3 (2-oxoglutarate and iron dependent oxygenase domain containing 3)
- STXBP6 (syntaxin binding protein 6)
- ACOT9 (acyl-CoA thioesterase 9)
- GPR45 (G protein-coupled receptor 45)
- BAD (BCL2 associated agonist of cell death)
- CA2 (carbonic anhydrase 2)
- SLC16A2 (solute carrier family 16 member 2)
- RIN1 (Ras and Rab interactor 1)
- CPNE3 (copine 3)
- TNC (tenascin C)
- PIK3R2 (phosphoinositide-3-kinase regulatory subunit 2)
- DYSF (dysferlin)
- ADD3 (adducin 3)
- SP1 (Sp1 transcription factor)
- PACS1 (phosphofurin acidic cluster sorting protein 1)
- BAZ2A (bromodomain adjacent to zinc finger domain 2A)
- SMS (spermine synthase)
- ARID3B (AT-rich interaction domain 3B)
- RAPGEF2 (Rap guanine nucleotide exchange factor 2)
- RPL37 (ribosomal protein L37)
- DNAJB4 (DnaJ heat shock protein family (Hsp40) member B4)
- NAGK (N-acetylglucosamine kinase)
- CARS2 (cysteinyl-tRNA synthetase 2, mitochondrial)
- FLNC (filamin C)
- SPR (sepiapterin reductase)
- LLGL1 (LLGL scribble cell polarity complex component 1)
- RIC8A (RIC8 guanine nucleotide exchange factor A)
- PALM2AKAP2 (PALM2 and AKAP2 fusion)
- CAPNS1 (calpain small subunit 1)
- OR4A7P (olfactory receptor family 4 subfamily A member 7 pseudogene)
- BAZ1A (bromodomain adjacent to zinc finger domain 1A)
- PTK2 (protein tyrosine kinase 2)
- PARVA (parvin alpha)
- HDLBP (high density lipoprotein binding protein)
- FAM91A1 (family with sequence similarity 91 member A1)
- RPS6KA3 (ribosomal protein S6 kinase A3)
- PRMT3 (protein arginine methyltransferase 3)
- UAP1 (UDP-N-acetylglucosamine pyrophosphorylase 1)
- RRAS2 (RAS related 2)
- PEA15 (proliferation and apoptosis adaptor protein 15)
- TRAPPC5 (trafficking protein particle complex subunit 5)
- LRSAM1 (leucine rich repeat and sterile alpha motif containing 1)
- COL7A1 (collagen type VII alpha 1 chain)
- DCD (dermcidin)
- MAP2K4 (mitogen-activated protein kinase kinase 4)
- CLIC4 (CLIC family member 4)
- TRIP13 (thyroid hormone receptor interactor 13)
- RAI14 (retinoic acid induced 14)
- CHMP3 (charged multivesicular body protein 3)
- RECQL (RecQ like helicase)

Lower abundance (98):
- MYO7A (myosin VIIA)
- NFRKB (nuclear factor related to kappaB binding protein)
- ATAD1 (ATPase family AAA domain containing 1)
- DYNLL1 (dynein light chain LC8-type 1)
- STX17 (syntaxin 17)
- DHX9 (DExH-box helicase 9)
- LOC105369341 (uncharacterized LOC105369341)
- ARHGAP30 (Rho GTPase activating protein 30)
- FIP1L1 (factor interacting with PAPOLA and CPSF1)
- WARS2 (tryptophanyl tRNA synthetase 2, mitochondrial)
- CNPY3 (canopy FGF signaling regulator 3)
- ACIN1 (apoptotic chromatin condensation inducer 1)
- ENY2 (ENY2 transcription and export complex 2 subunit)
- ABCB7 (ATP binding cassette subfamily B member 7)
- PAK1IP1 (PAK1 interacting protein 1)
- SLC1A5 (solute carrier family 1 member 5)
- TBL1XR1 (TBL1X/Y related 1)
- AS3MT (arsenite methyltransferase)
- MRPL32 (mitochondrial ribosomal protein L32)
- RWDD4 (RWD domain containing 4)
- SUPT7L (SPT7 like, STAGA complex subunit gamma)
- COA7 (cytochrome c oxidase assembly factor 7)
- TPR (translocated promoter region, nuclear basket protein)
- TPBG (trophoblast glycoprotein)
- MDN1 (midasin AAA ATPase 1)
- NUB1 (negative regulator of ubiquitin like proteins 1)
- RAB24 (RAB24, member RAS oncogene family)
- SPOUT1 (SPOUT domain containing methyltransferase 1)
- GTPBP3 (GTP binding protein 3, mitochondrial)
- SIN3A (SIN3 transcription regulator family member A)
- ARL15 (ARF like GTPase 15)
- RBBP6 (RB binding protein 6, ubiquitin ligase)
- PCDHGC3 (protocadherin gamma subfamily C, 3)
- TGFBI (transforming growth factor beta induced)
- MIX23 (mitochondrial matrix import factor 23)
- GPATCH4 (G-patch domain containing 4 (gene/pseudogene))
- PLEKHG3 (pleckstrin homology and RhoGEF domain containing G3)
- LHPP (phospholysine phosphohistidine inorganic pyrophosphate phosphatase)
- CDK9 (cyclin dependent kinase 9)
- KIN (Kin17 DNA and RNA binding protein)
- EIF2B5 (eukaryotic translation initiation factor 2B subunit epsilon)
- RNF20 (ring finger protein 20)
- BCL9L (BCL9 like)
- TRBV7-1 (T cell receptor beta variable 7-1 (non-functional))
- SUZ12 (SUZ12 polycomb repressive complex 2 subunit)
- RBM27 (RNA binding motif protein 27)
- CHAF1A (chromatin assembly factor 1 subunit A)
- POLR2A (RNA polymerase II subunit A)
- DNMT3A (DNA methyltransferase 3 alpha)
- AKAP8 (A-kinase anchoring protein 8)
- EPHX1 (epoxide hydrolase 1)
- CSTF3 (cleavage stimulation factor subunit 3)
- MIR3910-2 (microRNA 3910-2)
- SUPV3L1 (Suv3 like RNA helicase)
- BRI3BP (BRI3 binding protein)
- HSCB (HscB mitochondrial iron-sulfur cluster cochaperone)
- SRRM2 (serine/arginine repetitive matrix 2)
- TOR1AIP1 (torsin 1A interacting protein 1)
- USP19 (ubiquitin specific peptidase 19)
- AGTRAP (angiotensin II receptor associated protein)
- INIP (INTS3 and NABP interacting protein)
- RBM33 (RNA binding motif protein 33)
- BRD2 (bromodomain containing 2)
- TBL3 (transducin beta like 3)
- CDKN2C (cyclin dependent kinase inhibitor 2C)
- INPP1 (inositol polyphosphate-1-phosphatase)
- MED6 (mediator complex subunit 6)
- TMEM41B (transmembrane protein 41B)
- NUDT16 (nudix hydrolase 16)
- KRR1 (KRR1 small subunit processome component)
- KDM1A (lysine demethylase 1A)
- SUDS3 (SIN3A corepressor complex component SDS3)
- CSTF2 (cleavage stimulation factor subunit 2)
- MFAP1 (microfibril associated protein 1)
- CDC73 (cell division cycle 73)
- RBM17 (RNA binding motif protein 17)
- VPS41 (VPS41 subunit of HOPS complex)
- GATAD2A (GATA zinc finger domain containing 2A)
- SNRPA1 (small nuclear ribonucleoprotein polypeptide A')
- WBP11 (WW domain binding protein 11)
- SORL1 (sortilin related receptor 1)
- MAN2B2 (mannosidase alpha class 2B member 2)
- NUP188 (nucleoporin 188)
- NCAPD3 (non-SMC condensin II complex subunit D3)
- C2orf76 (chromosome 2 open reading frame 76)
- TP53BP2 (tumor protein p53 binding protein 2)
- POLR3F (RNA polymerase III subunit F)
- BCAP29 (B cell receptor associated protein 29)
- PRPF40A (pre-mRNA processing factor 40A)
- STARD3NL (STARD3 N-terminal like)
- BRD1 (bromodomain containing 1)
- DHRS7B (dehydrogenase/reductase 7B)
- SNF8 (SNF8 subunit of ESCRT-II)
- AGL (amylo-alpha-1,6-glucosidase and 4-alpha-glucanotransferase)
- MRPL52 (mitochondrial ribosomal protein L52)
- IER3IP1 (immediate early response 3 interacting protein 1)
- SLC25A11 (solute carrier family 25 member 11)
- UCHL5 (ubiquitin C-terminal hydrolase L5)

Gene set: NCI-H2052
cell line derived from Mesothelioma Metastasis (Cell Model Passports, SIDM00713)
Link: https://cellmodelpassports.sanger.ac.uk/passports/SIDM00713
